Organism: Homo sapiens
Source: MSigDB 2026.2.Hs, GO biological process

Members (221):
RAD23B, PARK7, CSNK2A1, TRIM39, SGTA, FZR1, ATXN3, PSME3, ZYG11B, PSMD14, TMX1, NEURL3, GABARAPL2, BAG5, UBXN1, APOE, SH3RF2, TAF1, USP13, PSMD13, PSMD4, F8A2, PSMC5, AQP11, KEAP1,
PABIR1, SET, HECTD1, PSMD11, SOCS4, PLK1, CSNK1D, CCAR2, CCDC6, GSK3B, SOCS5, PSMB5, PSME3IP1, UBQLN2, TRIB1, PSMC1, PAQR3, BCAP31, STK33, FBXW8, PSMB6, CEBPA, PSMD1, LAMP3, TMTC3,
CDC20, WAC, MAP1A, RNF180, DDRGK1, CSNK1A1, USP14, PSMC4, TREM2, UBXN2A, AKT1, PSMD7, BBS7, MTOR, XPO1, ADRM1, CBX4, PRKACA, GLMN, MARCHF7, SUMO2, TTC36, PINK1, PSMA4, PSMB4,
NKD2, HSPA1B, PSME1, OGT, F8A1, HSP90AB1, GIPC1, EIF3H, SIRT6, XBP1, PPEF1, PSMC2, PSMD12, CAMLG, AXIN1, NOP53, USP5, ARAF, CAV1, PSME2, FHIT, TMEM259, BAG2, USP9X, TAF9,
TRIB2, PSMA3, PSMD2, PSMD3, GNA12, USP38, PLK3, DVL1, PANO1, RACK1, ZER1, GSK3A, PSMA6, CSNK2B, UFL1, PRKCG, PSMA8, RNFT1, STYX, BAG6, GPX1, TMF1, PSMD10, F8A3, RYBP,
PSMF1, DAB2, DNAAF4, TRIB3, KAT2A, HFE, HSPA1A, PSMA2, RNFT2, FBXW7, VCP, OSBPL7, MDM2, CSNK2A2, PSMB2, PSMA7, PABIR2, ELOB, CSNK1E, GABARAP, SIRT1, CBFA2T3, UBB, PSMB1, RFPL1,
RBX1, ALAD, CDC20B, DAB2IP, PSMB7, PSMD8, MIR128-1, HAMP, LRRK2, RNF185, USP7, SVIP, OPHN1, PSMA1, MAPK9, PSMB3, CLU, USP26, PRICKLE1, CDK2, NFE2L2, UBQLN1, RPL11, NUB1, PKD1,
FBXO32, FMR1, PABIR3, FOXF2, SMAD7, ZNF418, KLHL40, DET1, PSMD6, COP1, STUB1, TLK2, ATXN3L, PSMC3, ARHGAP5-AS1, SUMO1, N4BP1, RAD23A, KCNE2, DDA1, SEM1, USP25, HSPBP1, DESI1, SIRT2,
NUPR1, PSEN1, SIK2, COMMD1, AXIN2, TF, NUDT15, DNAJB2, PSMC6, ECSCR, PRKN, UBQLN3, PHF20L1, RCHY1, UCHL5, UBQLN4, HERPUD1, USP19, PSMA5, PIAS1, RHBDF1

Set: GOBP_REGULATION_OF_PROTEASOMAL_PROTEIN_CATABOLIC_PROCESS
regulation of proteasomal protein catabolic process
Exact source: GO:0061136
